Muckle-Wells syndrome
Homo sapiens, Alliance of Genome Resources disease annotations

A syndrome characterized by episodic skin rash, arthralgias, and fever associated with late-onset sensorineural deafness and renal amyloidosis that has material basis in heterozygous mutation in the NLRP3 gene on chromosome 1q44.

Identifier: DOID:0050854
Synonyms: CAPS2; cryopyrin-associated periodic syndrome 2; FAMILIAL AMYLOID NEPHROPATHY WITH URTICARIA AND DEAFNESS; MWS; neutrophilic urticaria; UDA syndrome
Parent terms: is a autosomal dominant disease; is a urticaria; is a Cryopyrin-Associated Periodic Syndromes; is a Deafness; is a amyloidosis
Evidence codes: IAGP association of genotype and phenotype; IDA direct assay

Associated genes (2):
- IL1RN (interleukin 1 receptor antagonist): implicated, IDA PMID:22146561
- NLRP3 (NLR family pyrin domain containing 3): implicated, IAGP
